collagen catabolic process
Homo sapiens, Harmonizome dataset GO Biological Process Annotations 2025

The proteolytic chemical reactions and pathways resulting in the breakdown of collagen in the extracellular matrix, usually carried out by proteases secreted by nearby cells. (Gene Ontology, GO_0030574)

Link: http://amigo.geneontology.org/amigo/term/GO:0030574
Set type: biological process
Association: gene-biological process associations from curated gene annotations
Measurement: association by literature curation

Genes (32):
- MMP14 (matrix metallopeptidase 14)
- TMPRSS6 (transmembrane serine protease 6)
- MMP23B (matrix metallopeptidase 23B)
- MMP12 (matrix metallopeptidase 12)
- MMP2 (matrix metallopeptidase 2)
- MMP26 (matrix metallopeptidase 26)
- CTSS (cathepsin S)
- MMP9 (matrix metallopeptidase 9)
- ADAMTS3 (ADAM metallopeptidase with thrombospondin type 1 motif 3)
- MMP17 (matrix metallopeptidase 17)
- PRSS2 (serine protease 2)
- MMP15 (matrix metallopeptidase 15)
- MMP28 (matrix metallopeptidase 28)
- CTSL (cathepsin L)
- MMP25 (matrix metallopeptidase 25)
- MMP10 (matrix metallopeptidase 10)
- MMP8 (matrix metallopeptidase 8)
- MMP13 (matrix metallopeptidase 13)
- CTSB (cathepsin B)
- MMP27 (matrix metallopeptidase 27)
- MMP1 (matrix metallopeptidase 1)
- KLK6 (kallikrein related peptidase 6)
- MRC2 (mannose receptor C-type 2)
- MMP24 (matrix metallopeptidase 24)
- MMP11 (matrix metallopeptidase 11)
- MMP19 (matrix metallopeptidase 19)
- CTSK (cathepsin K)
- MMP3 (matrix metallopeptidase 3)
- MMP7 (matrix metallopeptidase 7)
- FURIN (furin, paired basic amino acid cleaving enzyme)
- MMP16 (matrix metallopeptidase 16)
- MMP21 (matrix metallopeptidase 21)
